Organism: Homo sapiens
Source: miEAA, miRTarBase mature

microRNAs (1):
hsa-miR-26b-5p

microRNA set: ZNF140
